# abnormal vocalization

Organism: Mus musculus
Source: Mouse Genome Informatics, Mammalian Phenotype annotations of single-gene genotypes

an inability, decreased ability or altered ability to produce sound from the vocal organs; or a general increase or decrease in the production of vocal sound

Genes whose perturbation gives this phenotype (196):
- Samd9l: Samd9l<tm1.1(KOMP)Wtsi>/Samd9l<tm1.1(KOMP)Wtsi>
- 1700025G04Rik: 1700025G04Rik<em1(IMPC)Mbp>/1700025G04Rik<em1(IMPC)Mbp>
- Pkmyt1: Pkmyt1<em1(IMPC)J>/Pkmyt1<+>
- Eif4ebp2: Eif4ebp2<tm1Klan>/Eif4ebp2<tm1Klan> PMID:23172145
- Ints3: Ints3<em1(IMPC)J>/Ints3<+>
- Gtf2ird1: Gtf2ird1<tm1Hrd>/Gtf2ird1<tm1Hrd> PMID:22198572
- Arap1: Arap1<tm1b(EUCOMM)Wtsi>/Arap1<tm1b(EUCOMM)Wtsi>
- D430041D05Rik (RIKEN cDNA D430041D05 gene): D430041D05Rik<tm1a(EUCOMM)Hmgu>/D430041D05Rik<tm1a(EUCOMM)Hmgu>
- Relch (RAB11 binding and LisH domain, coiled-coil and HEAT repeat containing): Relch<em1(IMPC)J>/Relch<em1(IMPC)J>
- Tmem131: Tmem131<em1(IMPC)J>/Tmem131<+>
- Tm4sf4: Tm4sf4<tm1.1(KOMP)Vlcg>/Tm4sf4<tm1.1(KOMP)Vlcg>
- Dnajb4: Dnajb4<em1(IMPC)J>/Dnajb4<em1(IMPC)J>
- Frmd6: Frmd6<em1(IMPC)H>/Frmd6<+>
- Gfpt2: Gfpt2<tm1b(EUCOMM)Wtsi>/Gfpt2<tm1b(EUCOMM)Wtsi>
- Dync1li2: Dync1li2<em1(IMPC)J>/Dync1li2<+>
- Pogz: Pogz<em1Tnkw>/Pogz<+> PMID:32103003
- Mvd: Mvd<em1(IMPC)J>/Mvd<+>
- Lpin3: Lpin3<tm1b(KOMP)Wtsi>/Lpin3<tm1b(KOMP)Wtsi>
- Src: Src<inl>/Src<inl> PMID:26464974
- Acot12: Acot12<em1(IMPC)Hmgu>/Acot12<em1(IMPC)Hmgu>
- twit: twit/twit
- Tspan11: Tspan11<tm2b(EUCOMM)Wtsi>/Tspan11<tm2b(EUCOMM)Wtsi>
- Xylt1 (xylosyltransferase 1): Xylt1<em1(IMPC)J>/Xylt1<+>
- Chrm4: Chrm4<tm1Jwe>/Chrm4<tm1Jwe> PMID:18382674
- Adh5 (alcohol dehydrogenase 5 (class III), chi polypeptide): Adh5<tm1b(EUCOMM)Wtsi>/Adh5<tm1b(EUCOMM)Wtsi>
- Prodh: Prodh<tm1b(KOMP)Wtsi>/Prodh<tm1b(KOMP)Wtsi>
- Atxn7l3: Atxn7l3<tm1.1(KOMP)Wtsi>/Atxn7l3<+>
- Dnase1l2: Dnase1l2<tm1.1(KOMP)Wtsi>/Dnase1l2<tm1.1(KOMP)Wtsi>
- Mak16: Mak16<em1(IMPC)J>/Mak16<+>
- Atp9b: Atp9b<em1(IMPC)J>/Atp9b<em1(IMPC)J>
- Brinp2: Brinp2<em1(IMPC)Wtsi>/Brinp2<em1(IMPC)Wtsi>
- Nalf1: Nalf1<em1(IMPC)H>/Nalf1<+>
- Wdr81: Wdr81<em1(IMPC)J>/Wdr81<+>
- Zdhhc16: Zdhhc16<tm1b(EUCOMM)Hmgu>/Zdhhc16<+>
- Stk35: Stk35<em1(IMPC)J>/Stk35<em1(IMPC)J>
- Utp20: Utp20<em1(IMPC)J>/Utp20<+>
- Drd2: Drd2<tm1Low>/Drd2<tm1Low> PMID:18382674
- Emc10: Emc10<tm1b(EUCOMM)Wtsi>/Emc10<tm1b(EUCOMM)Wtsi>
- Atp7a: Atp7a<em1(IMPC)J>/Y; Atp7a<em1(IMPC)J>/Atp7a<em1(IMPC)J>
- Noxa1: Noxa1<em1(IMPC)Ccpcz>/Noxa1<em1(IMPC)Ccpcz>
- Sf3b3: Sf3b3<em1(IMPC)J>/Sf3b3<+>
- Sis: Sis<em1(IMPC)J>/Sis<em1(IMPC)J>
- Mprip: Mprip<em1(IMPC)J>/Mprip<+>
- Ier3ip1: Ier3ip1<em1(IMPC)J>/Ier3ip1<+>
- Ism1: Ism1<em1(IMPC)Ccpcz>/Ism1<em1(IMPC)Ccpcz>
- Mapk6: Mapk6<tm1Melo>/Mapk6<tm1Melo> PMID:19805361
- Inhbb: Inhbb<tm1b(EUCOMM)Hmgu>/Inhbb<tm1b(EUCOMM)Hmgu>
- Ankrd52 (ankyrin repeat domain 52): Ankrd52<em1(IMPC)J>/Ankrd52<+>
- Ptchd1: Ptchd1<tm1b(KOMP)IcsOrl>/Y
- Krt25: Krt25<em1(IMPC)J>/Krt25<em1(IMPC)J>
- Srsf6: Srsf6<em1(IMPC)J>/Srsf6<+>
- Trim15: Trim15<tm1b(EUCOMM)Hmgu>/Trim15<tm1b(EUCOMM)Hmgu>
- Ttc7b: Ttc7b<em1(IMPC)J>/Ttc7b<+>
- Mtm1: Mtm1<tm1Itl>/Y PMID:22068590
- Rnf214: Rnf214<em1(IMPC)J>/Rnf214<em1(IMPC)J>
- Ralgps1: Ralgps1<em1(IMPC)J>/Ralgps1<em1(IMPC)J>
- Slc39a10: Slc39a10<em1(IMPC)J>/Slc39a10<+>
- Nol9: Nol9<em1(IMPC)J>/Nol9<+>
- Mier1: Mier1<tm1a(EUCOMM)Wtsi>/Mier1<tm1a(EUCOMM)Wtsi>
- Safb2: Safb2<em1(IMPC)J>/Safb2<em1(IMPC)J>
- Tuba8: Tuba8<em1(IMPC)J>/Tuba8<em1(IMPC)J>
- Shank3: Shank3<tm1Yhj>/Shank3<tm1Yhj> PMID:21558424; Shank3<tm1.1Pfw>/Shank3<+>; Shank3<tm1.1Cya>/Shank3<+> PMID:31275112
- Cep350 (centrosomal protein 350): Cep350<em1(IMPC)J>/Cep350<em1(IMPC)J>
- Mical3: Mical3<em1(IMPC)J>/Mical3<em1(IMPC)J>
- Dhx38: Dhx38<em1(IMPC)J>/Dhx38<+>
- H2-K1: H2-K<bm1>/H2-K<bm1> PMID:10386391
- Tesk2: Tesk2<em1(IMPC)J>/Tesk2<em1(IMPC)J>
- Ube2i: Ube2i<em1(IMPC)J>/Ube2i<+>
- Dync1h1: Dync1h1<tm1dIcs>/Dync1h1<+>
- Sox14 (SRY (sex determining region Y)-box 14): Sox14<em1(IMPC)Ccpcz>/Sox14<em1(IMPC)Ccpcz>
- Sccpdh: Sccpdh<em1(IMPC)J>/Sccpdh<em1(IMPC)J>
- Aars2: Aars2<tm1(KOMP)Wtsi>/Aars2<+>
- Zcrb1: Zcrb1<em1(IMPC)Ccpcz>/Zcrb1<+>
- Srpx2: Srpx2<em1Gmsa>/Y PMID:29920554
- Tasor2: Tasor2<em1(IMPC)J>/Tasor2<em1(IMPC)J>
- Otogl: Otogl<em1(IMPC)J>/Otogl<em1(IMPC)J>
- Klkb1: Klkb1<tm1b(EUCOMM)Wtsi>/Klkb1<tm1b(EUCOMM)Wtsi>
- Tmc4 (transmembrane channel-like gene family 4): Tmc4<em1(IMPC)J>/Tmc4<em1(IMPC)J>
- Fzd3: Fzd3<tm1Nat>/Fzd3<tm1Nat> PMID:12351730
- Gipr: Gipr<em1(IMPC)Bay>/Gipr<em1(IMPC)Bay>
- Fam24b: Fam24b<em1(IMPC)J>/Fam24b<em1(IMPC)J>
- Eps15l1 (EGFR pathway substrate 15-like 1): Eps15l1<em1(IMPC)J>/Eps15l1<em1(IMPC)J>
- Emilin2: Emilin2<em1(IMPC)J>/Emilin2<em1(IMPC)J>
- Gm12695: Gm12695<em1(IMPC)J>/Gm12695<em1(IMPC)J>
- Dusp18 (dual specificity phosphatase 18): Dusp18<em1(IMPC)J>/Dusp18<em1(IMPC)J>
- Cobll1: Cobll1<em1(IMPC)Ccpcz>/Cobll1<em1(IMPC)Ccpcz>
- Eif4g1: Eif4g1<em1(IMPC)Hmgu>/Eif4g1<+>
- Plcb2: Plcb2<tm1b(KOMP)Wtsi>/Plcb2<tm1b(KOMP)Wtsi>
- Zfp512: Zfp512<em1(IMPC)J>/Zfp512<em1(IMPC)J>
- Tmie: Tmie<em1(IMPC)J>/Tmie<+>
- Kcnv1: Kcnv1<em1(IMPC)J>/Kcnv1<em1(IMPC)J>
- 1600014C10Rik: 1600014C10Rik<em1(IMPC)J>/1600014C10Rik<em1(IMPC)J>
- Nup153: Nup153<em1(IMPC)J>/Nup153<+>
- Hspb9: Hspb9<em1(IMPC)J>/Hspb9<em1(IMPC)J>
- Slc47a1: Slc47a1<tm1b(EUCOMM)Wtsi>/Slc47a1<tm1b(EUCOMM)Wtsi>
- Ints7: Ints7<em1(IMPC)J>/Ints7<+>
- Palmd: Palmd<em1(IMPC)J>/Palmd<em1(IMPC)J>
- Dhcr7: Dhcr7<tm1Fdp>/Dhcr7<tm1Fdp> PMID:11230174
- Slc41a2: Slc41a2<em1(IMPC)J>/Slc41a2<em1(IMPC)J>
- Efna1: Efna1<tm1a(EUCOMM)Wtsi>/Efna1<tm1a(EUCOMM)Wtsi>
- Ctnnb1 (catenin beta 1): Ctnnb1<Bfc>/Ctnnb1<+> PMID:24614104
- Snx33: Snx33<em1(IMPC)J>/Snx33<em1(IMPC)J>
- Foxp2: Foxp2<tm1Momo>/Foxp2<+> PMID:18287060; Foxp2<R552H>/Foxp2<R552H> PMID:18328704
- Rbm6: Rbm6<em1(IMPC)J>/Rbm6<em1(IMPC)J>
- Cacna1h: Cacna1h<tm1Kcam>/Cacna1h<tm1Kcam> PMID:24778262
- Tmem256: Tmem256<tm1.1(KOMP)Vlcg>/Tmem256<tm1.1(KOMP)Vlcg>
- Synm: Synm<tm1.1(KOMP)Vlcg>/Synm<tm1.1(KOMP)Vlcg>
- Ppfia1: Ppfia1<em1(IMPC)J>/Ppfia1<+>
- Ecpas: Ecpas<em1(IMPC)J>/Ecpas<em1(IMPC)J>
- D5Ertd579e: D5Ertd579e<em1(IMPC)J>/D5Ertd579e<em1(IMPC)J>
- Gphn: Gphn<tm1Jrs>/Gphn<tm1Jrs> PMID:9812897
- Tedc2: Tedc2<em1(IMPC)J>/Tedc2<+>
- Cspp1: Cspp1<em1(IMPC)J>/Cspp1<em1(IMPC)J>
- Taok3: Taok3<em1(IMPC)J>/Taok3<em1(IMPC)J>
- Acap2: Acap2<em1(IMPC)J>/Acap2<em1(IMPC)J>
- Otud7a: Otud7a<em1Cpsc>/Otud7a<em1Cpsc> PMID:29395075; Otud7a<em1Cpsc>/Otud7a<+> PMID:29395075
- Slc20a2: Slc20a2<tm1b(EUCOMM)Wtsi>/Slc20a2<+>
- Hnrnph2: Hnrnph2<em1(IMPC)J>/Y; Hnrnph2<em1(IMPC)J>/Hnrnph2<em1(IMPC)J>
- Hspd1: Hspd1<em1(IMPC)J>/Hspd1<+>
- Kpna4: Kpna4<em1(IMPC)J>/Kpna4<em1(IMPC)J>
- Ttc7: Ttc7<em1(IMPC)J>/Ttc7<+>
- Lrrc41: Lrrc41<em1(IMPC)J>/Lrrc41<em1(IMPC)J>
- Shank2: Shank2<tm1.1Tmb>/Shank2<tm1.1Tmb> PMID:22699619
- Rnf144b: Rnf144b<tm1b(EUCOMM)Hmgu>/Rnf144b<tm1b(EUCOMM)Hmgu>
- Arhgap21: Arhgap21<em1(IMPC)J>/Arhgap21<+>
- Fbp2: Fbp2<tm2b(EUCOMM)Hmgu>/Fbp2<+>
- Ppp6c: Ppp6c<tm1b(EUCOMM)Hmgu>/Ppp6c<+>
- S2bpcox16: S2bpcox16<em1(IMPC)J>/S2bpcox16<em1(IMPC)J>
- Mrgprg: Mrgprg<em1(IMPC)J>/Mrgprg<em1(IMPC)J>
- Rigi: Rigi<em1(IMPC)J>/Rigi<em1(IMPC)J>
- Pgm1: Pgm1<em1(IMPC)J>/Pgm1<+>
- Elfn2: Elfn2<tm1.1(KOMP)Vlcg>/Elfn2<tm1.1(KOMP)Vlcg>
- Cabp2: Cabp2<em1(IMPC)J>/Cabp2<em1(IMPC)J>
- Mettl6: Mettl6<em1(IMPC)J>/Mettl6<em1(IMPC)J>
- Chrne: Chrne<tm2Vwi>/Chrne<tm2Vwi> PMID:22178625
- Kynu: Kynu<em1(IMPC)J>/Kynu<em1(IMPC)J>
- Rab28: Rab28<em1(IMPC)J>/Rab28<em1(IMPC)J>
- Semg1: Semg1<tm1.1(KOMP)Vlcg>/Semg1<tm1.1(KOMP)Vlcg>
- Prr15l: Prr15l<tm1.1(KOMP)Vlcg>/Prr15l<tm1.1(KOMP)Vlcg>
- Sec62: Sec62<em1(IMPC)J>/Sec62<+>
- Itpr3: Itpr3<tf>/Itpr3<tf> PMID:18728777
- Tnrc6c: Tnrc6c<em1(IMPC)J>/Tnrc6c<em1(IMPC)J>
- Arid1b: Arid1b<em1Hzhu>/Arid1b<+> PMID:28695822
- Coq3: Coq3<em1(IMPC)J>/Coq3<+>
- Fbxo21: Fbxo21<em1(IMPC)J>/Fbxo21<em1(IMPC)J>
- Samd11: Samd11<em1(IMPC)J>/Samd11<em1(IMPC)J>
- Tmem97 (transmembrane protein 97): Tmem97<tm1.1(KOMP)Vlcg>/Tmem97<tm1.1(KOMP)Vlcg>
- Cep95: Cep95<em1(IMPC)J>/Cep95<em1(IMPC)J>
- Mypn: Mypn<em1(IMPC)J>/Mypn<em1(IMPC)J>
- Zc3h7a: Zc3h7a<em1(IMPC)J>/Zc3h7a<em1(IMPC)J>
- Trank1: Trank1<em1(IMPC)J>/Trank1<em1(IMPC)J>
- Med12l: Med12l<em1(IMPC)J>/Med12l<em1(IMPC)J>
- Lmod3: Lmod3<em1(IMPC)Mbp>/Lmod3<em1(IMPC)Mbp>
- Dnajb2: Dnajb2<em1(IMPC)J>/Dnajb2<em1(IMPC)J>
- Ino80: Ino80<tm1a(EUCOMM)Hmgu>/Ino80<+>
- Ppfia3: Ppfia3<em1(IMPC)J>/Ppfia3<em1(IMPC)J>
- Mon2: Mon2<em1(IMPC)J>/Mon2<+>
- Fmr1: Fmr1<tm1Cgr>/Y PMID:21364941
- Appbp2: Appbp2<em1(IMPC)J>/Appbp2<+>
- Ccdc170: Ccdc170<em1(IMPC)J>/Ccdc170<em1(IMPC)J>
- Pus1: Pus1<em1(IMPC)J>/Pus1<em1(IMPC)J>
- Cyp17a1: Cyp17a1<tm1b(EUCOMM)Wtsi>/Cyp17a1<tm1b(EUCOMM)Wtsi>
- Cgref1: Cgref1<em1(IMPC)J>/Cgref1<em1(IMPC)J>
- Prss56: Prss56<em2(IMPC)J>/Prss56<em2(IMPC)J>
- Brinp1: Brinp1<tm1.1Pib>/Brinp1<tm1.1Pib> PMID:27042284
- Tfrc: Tfrc<em1(IMPC)H>/Tfrc<+>
- Zer1: Zer1<em1(IMPC)J>/Zer1<em1(IMPC)J>
- Cldn3: Cldn3<em1(IMPC)H>/Cldn3<em1(IMPC)H>
- Cdc23: Cdc23<em1(IMPC)J>/Cdc23<+>
- Tomm20: Tomm20<em1(IMPC)J>/Tomm20<+>
- Nexmif: Nexmif<tm1(KOMP)Wtsi>/Y PMID:31704787
- Dyrk1a: Dyrk1a<em1Kzy>/Dyrk1a<+> PMID:29223763
- Zc3h13: Zc3h13<em1(IMPC)J>/Zc3h13<+>
- Tspyl1: Tspyl1<em1(IMPC)J>/Tspyl1<+>
- Taok1: Taok1<em1Bcgen>/Taok1<+> PMID:37656623
- Ppfibp2: Ppfibp2<em1(IMPC)Tcp>/Ppfibp2<em1(IMPC)Tcp>
- Srsf5: Srsf5<em1(IMPC)J>/Srsf5<+>
- E2f4: E2f4<tm1Lees>/E2f4<tm1Lees> PMID:10983976; E2f4<tm1Jrn>/E2f4<tm1Jrn> PMID:10983977
- Trpa1: Trpa1<em1(IMPC)J>/Trpa1<em1(IMPC)J>
- Ache: Ache<tm3Pata>/Ache<tm3Pata> PMID:16289062; Ache<tm4Pata>/Ache<tm4Pata> PMID:16289062; Ache<tm4Pata>/Ache<tm4Pata> PMID:19357277
- Wfs1: Wfs1<tm1Koks>/Wfs1<tm1Koks> PMID:19041897
- Lyplal1: Lyplal1<tm1b(KOMP)Wtsi>/Lyplal1<tm1b(KOMP)Wtsi>
- Setbp1: Setbp1<tm1b(EUCOMM)Wtsi>/Setbp1<+>
- Ssu2: Ssu2<em1(IMPC)Ccpcz>/Ssu2<em1(IMPC)Ccpcz>
- Pfkfb4: Pfkfb4<tm1b(KOMP)Wtsi>/Pfkfb4<tm1b(KOMP)Wtsi>
- Eml4: Eml4<em1(IMPC)J>/Eml4<+>
- Adnp: Adnp<em1Goz>/Adnp<+> PMID:34865853
- Mpl: Mpl<em1(IMPC)Ccpcz>/Mpl<+>
- Pmpca: Pmpca<em1(IMPC)J>/Pmpca<+>
- Ap2a1: Ap2a1<em1(IMPC)J>/Ap2a1<+>; Ap2a1<em1(IMPC)J>/Ap2a1<em1(IMPC)J>
- Asap3: Asap3<em1(IMPC)J>/Asap3<em1(IMPC)J>
- Phldb1: Phldb1<em1(IMPC)J>/Phldb1<em1(IMPC)J>
- Prrc2c (proline-rich coiled-coil 2C): Prrc2c<em1(IMPC)J>/Prrc2c<+>
- Chrm2: Chrm2<tm1Jwe>/Chrm2<tm1Jwe> PMID:18382674
- St7: St7<em1(IMPC)J>/St7<em1(IMPC)J>
- Gnb1l: Rtl10<em1(IMPC)J>/Rtl10<em1(IMPC)J>

Further genes annotated to more specific terms (41):
- Tcf4 (transcription factor 4)
- Prex1 (phosphatidylinositol-3,4,5-trisphosphate-dependent Rac exchange factor 1)
- Tacr1 (tachykinin receptor 1)
- Lbr (lamin B receptor)
- Iqsec2 (IQ motif and Sec7 domain 2)
- Sh3rf2 (SH3 domain containing ring finger 2)
- Atp1a2 (ATPase, Na+/K+ transporting, alpha 2 polypeptide)
- Hnrnpu (heterogeneous nuclear ribonucleoprotein U)
- Nlgn4l (neuroligin 4-like)
- Dlgap4 (DLG associated protein 4)
- Chrm5 (cholinergic receptor, muscarinic 5)
- Slc6a4 (solute carrier family 6 (neurotransmitter transporter, serotonin), member 4)
- Ube3b (ubiquitin protein ligase E3B)
- Tcf20 (transcription factor 20)
- Tbx1 (T-box 1)
- Tor1a (torsin family 1, member A (torsin A))
- Myt1l (myelin transcription factor 1-like)
- Chd8 (chromodomain helicase DNA binding protein 8)
- Mkks (McKusick-Kaufman syndrome)
- Grin1 (glutamate receptor, ionotropic, NMDA1 (zeta 1))
- Dlg4 (discs large MAGUK scaffold protein 4)
- Cacna1c (calcium channel, voltage-dependent, L type, alpha 1C subunit)
- Ank2 (ankyrin 2, brain)
- Cntnap2 (contactin associated protein-like 2)
- Tbr1 (T-box brain transcription factor 1)
- Arhgap32 (Rho GTPase activating protein 32)
- Nsf (N-ethylmaleimide sensitive fusion protein)
- Lrfn2 (leucine rich repeat and fibronectin type III domain containing 2)
- Slc9a9 (solute carrier family 9 (sodium/hydrogen exchanger), member 9)
- Celf6 (CUGBP, Elav-like family member 6)
- Ndufs4 (NADH:ubiquinone oxidoreductase core subunit S4)
- Gch1 (GTP cyclohydrolase 1)
- Nlgn3 (neuroligin 3)
- Gnb1 (guanine nucleotide binding protein (G protein), beta 1)
- Jakmip1 (janus kinase and microtubule interacting protein 1)
- Akr1c14 (aldo-keto reductase family 1, member C14)
- Plp1 (proteolipid protein (myelin) 1)
- Elp2 (elongator acetyltransferase complex subunit 2)
- Cttnbp2 (cortactin binding protein 2)
- Oxtr (oxytocin receptor)
- Gskip (GSK3B interacting protein)

Identifier: MP:0001529
Parent terms: is a abnormal behavior
Child terms with annotated genes: excessive vocalization (6); decreased vocalization (45)
